Organism: Mus musculus
Source: Enrichr library MGI Mammalian Phenotype Level 4 2024
Set type: genes associated with a phenotype
Resource: http://www.informatics.jax.org/

Genes (20):
Btf3, Taf12, Gpx4, Rint1, Brca1, Pold2, Mdm2, Fgf4, Taf5, Cops2, Hspa5, Prmt1, Cxxc1, Upf1, Taf13, Trim59, Zc3h4, Cdh1, Eif3f, Mga

Set: Empty Decidua Capsularis MP:0009687
